# CAL-120

Organism: Homo sapiens
Source: Harmonizome dataset Klijn et al., Nat. Biotechnol., 2015 Cell Line Gene Expression Profiles
Set type: cell line
Association: gene-cell line associations by differential expression of gene across cell lines
Measurement: gene expression by RNA-seq

disease: adenocarcinoma, breast (Cell Line Ontology, CLO_0002179)

High expression (763):
CCT2, TMEM40, ARL1, GINS4, CNOT2, CHPT1, SCAF1, TCEAL3, BCL2L12, FRS2, UTP20, IRF3, SBF2-AS1, TSPAN31, NETO2, TLE4, RRAS, VDAC3, IDI2, RAD18, OXTR, DCTN2, SYCP3, CUL4B, POMK,
AGAP2-AS1, ATP23, GUSBP1, YEATS4, CTDSP2, THAP1, MAP4, AGAP2, RPS11, GOLGA7, MPP7, MED14, FNTA, TCEAL1, TSFM, HOOK3, EEF1AKMT3, PRMT1, SEH1L, PIP4K2C, OS9, ARHGEF28, CTBP1-DT, CTSC, FGFR1,
TFPI, CCDC148, LSM1, CDK4, METTL1, PPM1H, LETM2, RAB3IP, BAG4, GPATCH2, NOP14-AS1, SPIRE1, YY2, IKBKB, POLB, ASPHD1, NSD3, ZNF674-AS1, ZNF264, IP6K1, DDHD2, ATP8B1, SEC14L1P1, TNPO1, BCYRN1,
COPZ1, LOC100506844, SHISAL2B, NEDD1, DUBR, DST, BDNF-AS, PIK3C2A, C1GALT1C1, PLPBP, FZD2, SAR1A, LOC100505549, MICU1, SMKR1, SPA17, RNMT, HTR7P1, LYAR, BDNF, ARHGEF9, FEZ2, ZNF702P, ERLIN2, RNF4,
BRF2, HERC4, MOK, PCBP2, MIGA1, AVIL, ADK, CISD1, MON2, DIPK2A, ARHGEF25, DERA, ZNF329, DYRK2, LOH12CR2, ZNF714, USP14, CGNL1, RIMOC1, PIH1D1, PPP4R1, SCD5, NEK7, ECD, SNHG19,
DNAH11, EBNA1BP2, ASAP1, AIMP1, LOC728024, ASH2L, STRAP, METTL6, ANKRD33B, CDK7, SOCS5, SLC26A2, ANK1, LOC100506634, PSMG2, NOSIP, SCAMP1-AS1, ERBIN, ABI3BP, CUTA, MID1, RNF170, AKT3, NUTM2A-AS1, AP3M1,
ARL2-SNX15, PARG, DNAH7, VPS26A, PTPRM, RXYLT1, RAB12, PRKAR2A, TOLLIP-DT, DAP, RPL13A, TM2D2, ORMDL1, PPME1, NOP14, URI1, AP3M2, MAP3K20, LIPA, DEK, SMS, PLAC8, ADD1, MRPS16, STAM,
OCRL, TIAM2, KIF18A, USP2-AS1, TMEM237, MAPK8, USP9X, RPTOR, OSR2, EPG5, SLC25A14, CPLANE1, ZNF773, NME6, ABCA5, MARCHF9, MANF, DDX50, ARL2, ANKRD28, POLR3A, SMCHD1, NID2, KAT6A, DECR1,
ST7-AS1, TEX2, COPS4, SNORD33, REXO2, SPAG16, CEP192, RASSF1, TMEM64, HAUS3, METTL4, DENND5B, ATF7IP, MOSPD1, EXOC3-AS1, NEURL1, MTCL1, GNG12, GTPBP4, NDUFS4, TCEAL4, WDR37, TCTA, PITPNM3, NDC80,
MYL12B, CYB5R2, CD2BP2, CD274, NUDT6, WASHC2A, TTC23L, FGF2, FAM171A1, SNORD35A, ACAT1, HDLBP, ANAPC13, TWSG1, CATSPERH, MAEA, RUFY2, MIR3682, SATL1, PPP2R3A, TRIM52-AS1, XPO6, ARHGAP18, LOC100289361, GPAT4,
ASXL1, NDUFAF2, ZNF419, DPYD, MTMR12, SMIM19, NR2F2, HGSNAT, ZNF772, ZNF880, ADARB1, MIMS1, EIF4EBP1, DANCR, GTF2H5, ZNF37A, SEC14L1, LOC100128105, LLPH, IMPDH2, C2CD3, SUPV3L1, SNORD34, LOC100506548, RALBP1,
SIRT1, EIF6, PPP3CA, PPP2R1B, BTD, TTC33, AP3B1, FLT3LG, APOOL, RPP40, SCARNA22, RTL8A, PTPN1, CEP76, RAPGEF2, CHCHD1, ZNF629, KLHL27, MORF4L2, LOC440028, CALR, LIMA1, MED10, UPF2, CCSER2,
TMEM88, CDCA3, NDUFV2, PRKAG2, AOX1, ARL16, PFDN1, ENOSF1, POLR1F, ADAMTS6, SUMO2, KIFBP, MRPL51, ZNF134, RAB5A, PGBD3, RAP1GAP2, ZNF813, YIPF5, TOB2P1, ZZZ3, ZNF91, COTL1, OXCT1, ZNF550,
ZNF747, LSMEM2, POP4, DROSHA, SLIT2, CFAP57, MKRN2, ZNF17, MMP19, LBX2-AS1, AFG2A, PLPP3, MAP3K20-AS1, ZNF132, CEP250, ZW10, MEIOC, NAPG, YES1, LOC100507554, LARP4B, HACD1, GPRASP3, PHC1, RECQL,
DTX3, GNS, RNF7, POFUT3, SPIN2A, TPRKB, FYCO1, FRMD6-AS1, CTBP1, RRP15, RBM7, ILF3-DT, SHISA5, CYP20A1, ADM, UQCRBP1, LMOD1, CUL5, ANAPC15, ZNF726, DNAJC24, WDR70, FBXL19-AS1, STAG1, ZNF322,
FAM149B1, ZDHHC2, PLIN3, DNM1L, NUDT13, CNN1, PRCP, OSER1, MCU, PEX39, TBC1D10B, TARS1, MMUT, ARMC9, SAMD8, BOLA3-DT, TTC1, TACC1, NHS, EPRS1, RPL13AP20, LRTOMT, SPATA7, LRATD2, DYNC2H1,
SVIP, RNF144B, ADIPOR2, GLO1, TMEM115, CSDE1, SCG2, NSD2, WNT5B, VCF1, PPIF, KIF9, USP15, ZNF430, ABI2, LRRC17, RPL7L1, ZNF681, KCNJ13, TMEM14B, WASHC5, SNORD32A, PYCR1, PP2D1, TUBB,
USP46, CRSP8P, CENPE, ERCC2, DCLRE1C, NAT9, FAM193A, SATB1, ZFYVE9, TASOR2, MRPS10, SIK2, FBXL17, ZNF2, KLC3, SSR4P1, GDI2, SNHG10, CTBP1-AS, CETN2, SREK1IP1, LINC01023, RHOA, PTGER4, BRK1,
TBR1, INTS13, FH, AMZ2, CALCOCO1, GYG1, ZNF431, HEXIM1, GATA3, ZNF530, PAFAH1B2, ZNF675, C1QTNF9B, NAT14, FIBP, ALDH16A1, SNAPC1, VDAC2, TFAM, RIPK2, TMEM14C, ZNF391, BTBD18, CDK1, MRPL37,
CSTF2T, PCDHB14, KIF3B, ROPN1L, ZNF112, PIERCE1, DNAH14, GHITM, MINDY3, CHAC2, CAV2, CAV1, SNHG3, PPIP5K2, TBK1, FRMD6, WDR26, KLHL18, PMS1, CNIH4, NNT, PCOTH, SEC31A, RPL13AP5, YARS2,
RND3, WAPL, SLC27A5, ASNSD1, LSM3, SMIM13, AURKC, ZNF304, CHML, ELP6, ZFAND3, FOXK2, TCEAL9, TMA7, ZMYM1, NMT2, ELOVL7, HTT, ANXA1, PHTF2, TYMS, NECTIN3, USP28, RNF123, NVL,
RNASEH1-DT, LRRC8D, DIAPH3, NNT-AS1, SEC24C, MAGI2, ZNF417, TMEM86B, CAP2, SGSH, MYL12A, H2AJ, TMEM126A, GTF2H2, ELOVL6, ADAM32, CILK1, PDE12, WDR45B, CWC27, TACC3, LANCL1, NEXN, UBE2V1, RGMB,
ECI2, PRECSIT, MRPS27, RPL38, HBEGF, TBCK, EEF1E1, ZNF416, YWHAB, WDR38, PCGF3, SNRNP48, PPP3CB, SH2D5, SAMD15, VN1R1, PBLD, MCTS1, URB1-DT, ZNF785, ARMCX6, PKP4, TIGD7, NRDC, AFG3L2,
ARHGAP10, RTTN, KCTD2, DEGS1, RFLNB, ZBED11, LOC100287042, LOC100129361, MRPL33, VAPA, DBR1, TFAP2A, DNAJC21, LETM1, PCDHB9, DDX60L, PIH1D2, FERRY3, ALCAM, GTF2H2C_2, C11orf68, GNPDA2, MBOAT7, ATP5MC2, SNX15,
ARIH2, LOC728752, ZNF625-ZNF20, ZNF185, MYLK-AS1, SIRAL1, CANX, RGS5, ST7-OT4, CSPG5, ARCN1, ADAM9, SSR3, CNKSR3, SEMA3A, USO1, RTN4, IPO5P1, RRAS2, RBSN, ATP5PD, TMEM218, CYTOR, ZKSCAN3, AMPD1,
RDX, MAN1B1-DT, LPCAT3, PSMG4, GRAMD2B, RP2, NDRG3, CREBL2, ANKRD26, TTL, CCDC71, ZMYM4, PLPP5, ZNF559, OPHN1, UCP3, UBE4A, MCTS2, SCARNA10, DERL2, MSANTD4, ING4, PKP2, LOC100288181, PPP3CA-DT,
ZFR, EXT1, ZNF274, PIGK, EEF1E1-BLOC1S5, RUNDC3B, ZNF233, HSPA5, DDX21, RARS1, HIBADH, ARHGDIA, PIK3C3, EPS8, STAR, ANKRD50, STX18, SMARCC1, GATB, CCNH, CSE1L, HIVEP1, MTNAP1, TEX56P, ZNF578,
NR3C1, SLC7A5P1, LDHB, TMEM43, NF2, DBT, LOC646903, OSCP1, EID2B, AKIP1, RGMB-AS1, CSKMT, PGM5P2, TGFBR3, TRAPPC2B, HCCS, STT3A, SUV39H2, AS3MT, DIP2C, SETD2, CPSF4L, LINC00526, PRKAA1, CRIM1,
RDM1, M6PR, BOK, KPNA6, CYLD, SEPTIN1, RNF32-DT, NPR3, INPP4B, NRBF2, RTL8B, MDM2, SLC75A1, HPF1, RAP1A, MXRA7, PGBD1, PEX5, EIF2AK4, SLC20A2, CSNK1G3, FBXO9, TOMM20, DDX10, JPT1,
SLC71A3P, WBP2, ARL8B, TIPE1, PTPN2, ATP5IF1, LAMTOR1, NPEPPS, PXDC1, GAS6, GRB2, PIMREG, AEBP2, C18orf54, NPHP1, TBCD, PTPRB, CIMAP2, SPACA9, LY6K, PLRG1, TTC12, FSTL1, TYW2, HABP4,
ZC3H14, LOC100507424, SNHG16, BAG2, INTU, TBC1D22B, SNORA3B, PYROXD1, BANF1, DLG1, MEST, DNAJB4, FAM91A1

Low expression (710):
SUPT7L, GSR, APH1A, TMCC1, TLE3, LRRC37B, C21orf91, PI4KAP2, SCARNA13, LOC344967, ZNF672, LOC100506922, MIR939, DAPK2, BTG3, CYP2D7, ARRDC3-AS1, WASH2P, KLF13, SCG5, PUF60, LRRC69, ABAT, IGFALS, EEPD1,
KANSL1-AS1, B4GALT3, LOC100506472, GGA2, DCTN5, ETV3L, ZNF641, FOXN2, KIF21B, TOP6BL, IRF2BP2, LOC100653137, KIAA2013, FBXL6, PMF1-BGLAP, TMEM151B, POLM, CHTOP, CDH23, CLDND1, USF1, ADCY5, FBXO24, UBALD1, FAM78A,
SF3B4, PMF1, CTAGE7P, EFCAB13, MIR647, BCL7B, LINC02878, N4BP3, LINC00115, WDR41, PNLDC1, ULK3, ZBTB10, MYO15A, ATE1OSP, UNC5CL, PCOLCE-AS1, CHKB, ACMSD, ZAN, NAGPA-AS1, FLAD1, CXADR, VPS28, LOC100505716,
INSRR, PSMB4, LOC100128077, LINC01547, SLC45A4, TTC16, SNORA5C, PAQR6, ITGB7, CRTC2, MIR3934, LOC100129216, CELF3, KLB, SLC27A3, ZDHHC18, KCNIP2, HIP1, FAM186B, DDX56, FRMD4B, ARHGAP5-AS1, CD99P1, CYP3A7, RHOU,
SFXN5, ARNT, PRMT2IP, CCDC62, GPN2, SLTM, CFAP45, LGALS4, LRRC28, PYGO2, CLK2, LOC100506538, ZNRF2, BCL9, PRPF40B, RGS14, TIGD5, EPS8L1, ARMH1, BICDL3P, FOXH1, C8orf33, MROH6, ADCY4, CHKB-CPT1B,
TMEM45B, SOCS6, TOR2A, PGF, SNORD18A, ZNF687, KIFC2, SHARPIN, FAM229A, ZNF517, ZKSCAN2, LOC100134822, DPH6-DT, KANSL2, ABL1, HUS1, USP21, PATL2, STAG3L3, PTPRU, INTS6L, TPGS1, ZFYVE19, CCDC126, AGPAT4,
ENTPD3-AS1, ACAA1, NBDY, RASD1, EPHB3, LINC00652, SEL1L3, MIR3651, CAMK2N1, LRRC37A3, ID2-AS1, PGAM2, ANTKMT, TADA1, NKPD1, EBF4, C1orf54, CPSF1, TMEM222, NUDC, SNORA84, GRID2IP, ANKRD10, MEGF9, JUNB,
LTK, ITPKB, NFKBIZ, TUBGCP5, PSMD4, MIR637, MAPKAPK5, NRXN2, SNORA56, GTPBP1, RNASEL, MRPL9, CYP3A5, NOC4L, LRRC24, DUOX1, RBBP6, NIT1, ISG20L2, LRRC20, UNC5B, SAMD14, LRCH4, ETV3, NPTN,
EDEM3, SNRPA1, PDIK1L, MRPL46, VMO1, AK9, CMTM8, PLLP, TSC22D3, LOC283693, HNRNPA3P1, MATN1-AS1, CREBBP, MIR1291, TLNRD1, DENND4B, COQ5, SEPTIN4, PRDM10-DT, METTL22, CDK18, GGN, EEF1D, CYC1, THUMPD1,
SLFN5, TPRA1, GTF3C2, RSRC2, CBY3, LOC143188, CATSPERQ, MIR106B, ZNF267, BOC, EPB41L4B, DGAT1, PRPH, FASTKD4, ABCD4, MMD, GRB10, RAPGEF3, TRANK1, SPATA32, MAPK11, SH3BP5L, STAG3L2, CDC42SE1, TRMT2A,
ITGA9, ARL6IP1, DNLZ, ADAR, FBXL14, DEDD, ADPGK-AS1, MAPT, ITPKA, ILF2, ZNF593, LINC01128, CFAP73, LOC100506286, GALNT12, ZCCHC8, BCL6B, MLXIP, ZC3H3, LOC100131373, ADPGK, ZNF213, LOC100130357, COX6A1, LOC389831,
PLCH2, WNT4, ELMO3, MTHFR, CD82, LOC100505951, STON2, COP1, DLX4, MFNG, LIMK2, CDK13, GCNT7, LOC283038, SMG5, NUP50-DT, SPICE1, SEMA4G, IQGAP2, SLC37A1, ZXDC, DDX54, RNF115, ACP4, TMEM191A,
DDX23, PI4KB, PPP1R9B, ZNF252P-AS1, SPTB, CEP85, ARHGAP5, LOC90834, UBE2Q2P1, SLC38A5, USP18, STIM2, NEO1, C1orf56, SLC34A3, MATN1, RNF224, EGR2, FBXL15, NECTIN4, SLC33A2, CDK5RAP3, GPATCH3, ZNRD2-DT, GPX2,
JMJD7-PLA2G4B, LTB4R2, DGCR6L, TGM1, KHDRBS3, FES, SORBS1, ACOT11, MIR4517, ARID1A, TBC1D8, MRPL10, FAM151A, NIM1K, PIGV, CACNA1A, FCGBP, LRP5L, CDK9, FAM87B, LEO1, LOC100507501, SRP54-AS1, ZNF592, DHDDS,
ATP2A3, IWS1, LOC155060, GORASP1, TMPO-AS1, LHX4-AS1, TESK1, MFN2, RPS15A, EOLA1-DT, MIF, KNTC1, RDH5, MIF-AS1, WRAP73, SLC29A3, FHOD1, GLI4, GPAA1, KIF13B, LOC100506235, PXYLP1, LOC100134368, DLL4, HLA-F,
ZNF710, MESD, ZSWIM5, KRCC1, MRPS34, PER2, EPN3, NACAD, LRRC14, CSRNP2, ACAP3, CCDC92, HIVEP2, SRPRB, USP30-AS1, CPNE5, EEF2KMT, ZNRF2P1, FLJ37035, RCN1, PGAP6, HLA-G, ACKR2, OAZ3, LUC7L3,
NAGPA, KHDC4, NPL, NFE2L1, ACBD6, ZNF692, BRD1, GSPT1, PFN4, SETDB1, JMJD7, SEMA4B, TONSL, RALGPS1, LOC100505564, TM2D3, MCL1, RBM4B, SPMIP4, NCSTN, ARGLU1, ZNF707, KANSL1, HPS4, ALDH2,
RNF144A, NOL12, ID2, NDUFAB1, ZC3H10, PEX11B, ITGAX, ZCWPW1, MIR4667, KLHL22, RPL23P8, TCF7L1, ADCK5, POLDIP3, COXFA4, MIR570HG, HLA-C, MTUS1, OGDH, BRAT1, COQ7, SLC25A44, NYNRIN, NFATC4, DUSP28,
VDR, RANBP1, SNORA62, TTC21A, TUBGCP3, COG2, DUSP12, SCYL3, YY1AP1, EIF4E3, PLEKHM1P1, RGS16, HMGN3, CAMKK2, PLA2G4B, HLA-H, RUMY1, ESS2, HMGN3-AS1, SLC9A5, RNF10, PYM1, ANKLE2, CDHR2, CTSS,
LOC100505666, CEBPA, COMMD5, PILRA, KAT8, ADAMTS13, CLK3, RPL32P3, RHBDD3, EPCIP-AS1, HSF4, ZNF7, HINT2, REEP4, UBQLN4, CBX4, MGRN1, GFUS, KRTCAP2, LOC100129104, ANKRD13D, SCRIB, FAM86HP, SETD1B, DTX4,
MIR25, HES1, SNORD42B, GALT, DNM1P35, GLB1, SOCS7, TARS2, PARP6, ZNRF2P2, CNOT10, CEP95, TRAPPC14, SLC7A5, N4BP2L2-IT2, SNORD1A, PDK3, OGFOD2, TGFBR1, SNAPIN, PRCC, ERN1, FAM131B, TMEM62, DPY19L2P3,
PACS2, ZBTB7B, CLTA, TMEM79, LOC729737, PRUNE1, POLR3C, INTS11, PLCB2, MRPL41, MCRS1, MBD4, LOC646999, FAM76A, SUSD6, TNRC18, ATXN7L3, SAP25, CIAO2B, CCNL2, COL5A1, PVRIG, RFX7, COQ9, RAB35,
UBE2E1, RAET1E-AS1, CRY2, SAMD1, HLA-B, TMEM51, RHOT1, ADAM17, CC2D2B, ZNF511, CEMIP, PIPOX, GDPD5, ESPN, ADAMTS4, PTPN3, PTP4A3, ZBTB42, PCTP, ACTA1, NCK2, RCC1L, EARS2, KLHL10, ACVR1B,
DDX17, PUSL1, SMARCB1, NCAPH2, MTX1, RASSF5, GRIK5, PLCB4, CRYGS, EEFSEC, TOPBP1, MIAT, ARHGEF11, LTB4R, WHAMMP1, SLC43A2, NR2C1, SLC22A23, THAP7, NYAP1, CEP350, TSPAN3, H2BC4, CARNS1, NUDT8,
LOC100506486, EWSR1, MFHAS1, SCNM1, CSAD, UBXN11, TLR9, SYT12, RABGAP1L, SFT2D2, DNAJC14, TMC6, FOXO1, PCDH1, RILP, PTGFRN, SNORA59A, LOC401320, RBM19, SLC7A7, HLA-DMB, SIN3A, TUBGCP6, MAN2C1, METTL25B,
AVL9, SSNA1, NTPCR, MIR658, HDAC10, SLC61A1, SRSF9, LOC100506476, C16orf95, PAPLN, WEE2-AS1, RALGDS, CCM2, ATP6V0A2, MT-ATP6, IGSF3, KHNYN, DLEC1, AKNA, HSF1, MATCAP1, NAGLU, GON4L, TNFAIP8L2-SCNM1, EFNA4,
SLC25A28, KDM5C, SIPA1L2, NPIPA5, USP7, CDH26, SMG1P7, FLJ37201, VANGL2, VTI1A, FBXO22, PDCD6IP, BGLAP, SNORD97, TOR3A, ANKRD9, LOC338667, LFNG, PRPF3, MCF2L, SLC8A2, MIR1306, CELSR1, KDM2B, CTNNAL1,
ZNF250, RND1, UBA5, CLCN6, AUP1, POU5F1, EFR3B, AGO2, SCART1, MARCHF3, KATNBL1, SNRNP35, INTS15, TPR, TTYH1, ATG16L2, SLC35E2B, CCDC107, PJVK, RGL4, IMP3, FBXL8, RPS6KA2, PPIL2, GPX4,
MUTYH, SHROOM2, PUS1, SORL1, RGS19, KREMEN1, CALML4, BRAP, SEMA4A, DEPDC5
